# HTATIP2 (HIV-1 Tat interactive protein 2)

Organism: Homo sapiens
Source: RegNetwork

Targets (5):
- ETS1 (ETS proto-oncogene 1, transcription factor)
- MMP2 (matrix metallopeptidase 2)
- NCOA5 (nuclear receptor coactivator 5)
- SPP1 (secreted phosphoprotein 1)
- VEGFA (vascular endothelial growth factor A)
